Organism: Rattus norvegicus
Source: Gene Ontology annotations
Aspect: molecular function
Evidence codes: IBA biological aspect of ancestor; IEA electronic annotation; IMP mutant phenotype; ISO sequence orthology

Genes annotated directly (3):
- Ctf1 (cardiotrophin 1): enables, IMP PMID:15623435
- Lif (LIF, interleukin 6 family cytokine): enables, IMP PMID:14638908; IEA; IBA; ISO
- Ctf2 (cardiotrophin 2): enables, IEA

GO term: leukemia inhibitory factor receptor binding
Binding to an leukemia inhibitory factor receptor.
Identifier: GO:0005146
Parent terms: is a cytokine receptor binding
